Organism: Rattus norvegicus
Source: miEAA, GO Annotations indirect mature

microRNAs (12):
rno-miR-1-3p, rno-miR-125a-5p, rno-miR-132-3p, rno-miR-15b-5p, rno-miR-16-5p, rno-miR-290, rno-miR-29a-3p, rno-miR-338-3p, rno-miR-34a-5p, rno-miR-664-3p, rno-miR-676, rno-miR-98-5p

microRNA set: negative regulation of intrinsic apoptotic signaling pathway (GO:2001243)
